# E2F6 (part 4 of 4)

Organism: Homo sapiens
Source: Harmonizome dataset ENCODE Transcription Factor Targets
Set type: transcription factor
Association: target gene-transcription factor associations by binding of transcription factor near transcription start site of gene
Measurement: transcription factor DNA-binding by ChIP-seq

E2F transcription factor 6. This gene encodes a member of a family of transcription factors that play a crucial role in the control of the cell cycle. The protein encoded by this gene lacks the transactivation and tumor suppressor protein association domains found in other family members, and contains a modular suppression domain that functions in the inhibition of transcription. It interacts in a complex with chromatin modifying factors. There are pseudogenes for this gene on chromosomes 22 and X. Alternative splicing results in multiple transcript variants. [provided by RefSeq, May 2013] (NCBI Entrez Gene Database, 1876)

Genes, continued:
NOCT, PEX12, RAVER2, ICAM4, RCL1, MLC1, OTP, DYDC1, ARHGAP26, CD248, NEBL, OGFR, HTR6, RAPGEF6, NAA25, ACTL10, NAP1L5, CLCN6, PRKAR1B, FOS, CR2, RAB32, CYP51A1, C2orf15, MED21,
GGT5, KRT79, RETREG2, SAP30L, RBM14-RBM4, MRPL52, FSTL3, INO80B, GRIN1, PCDHGA11, DUSP5P1, LIPA, EVA1B, KIAA0930, KCNMB3, BRD8, MIR4651, GPR39, CRISPLD1, DCLK2, CENPP, NOG, LHX8, CCDC142, RALGAPA1,
CDC42EP4, GPSM1, PPFIBP1, GALNT2, FLAD1, KIAA2013, ARID2, MIR320A, EIF4G1, GABPB1, MIR3178, GLYCTK, NECTIN3, NMRK2, LSM14A, PATL1, EOLA2, ACSF3, FBXL4, LAMTOR3, AP3S1, MIR1282, MRPS9, MIR4513, MCM8,
SFRP2, JDP2, CHPT1, CENPN, CDIP1, HGSNAT, CCDC150, MDH1, DNAH14, BARHL1, GPR180, SEC23IP, ABCB4, NID1, CTBP1, PCLAF, JPT1, ECD, CDC20B, PIGF, RHPN2, ATG9B, GDI1, MIR139, CHMP4A,
ETAA1, FAM120C, LIN28A, CIDECP1, ARSB, DDX31, MIR3689B, CT55, PADI3, ANAPC2, ESYT2, PHF20, HIKESHI, ANKRD33B, EML2, BLOC1S1-RDH5, MKRN2, FBXL21P, CNOT9, ERI3, LINC02716, EMILIN3, PPIB, CBFB, GBA1LP,
MPP3, CSNK1G2-AS1, AGO1, H2BC4, GDPD5, TEDC2, CILK1, ERGIC1, ARFIP2, MPV17L2, HCST, CCNL2, CISH, CFAP184, SETD5, LOC389906, HMG20B, HSPE1-MOB4, FABP5, COL9A3, GPRIN1, GCHFR, CXADR, PDP2, ASPHD2,
CCDC13, ALDH16A1, FOXA1, RASA2, PPP1R3B, TEX55, CIAO2B, RTP3, MPST, HRH2, ALDH1L2, GAS2L3, ANKRD46, DFFB, MME, NDUFC2, NMD3, ANXA2, FNTA, ADIPOR1, PABIR2, NUP42, PRKRIP1, NAPEPLD, COQ8A,
KGD4, MIR451B, MIR4258, NUCKS1, NTSR2, RCE1, HPS5, CENPW, HNRNPUL1, PTDSS2, DPP3, RAB14, MT1H, JUND, PRRT4, EFNA1, EXOC6B, NIPAL3, CEP350, CT62, CYP27B1, KCTD3, PPP1R3C, CHRNA3, NDRG4,
RAD50, GXYLT1, BSPRY, EFS, GLDN, C16orf78, CERK, MOB1A, FGF13, H3-3A, ALG14, SAMD14, HOGA1, SCRN2, OTUD1, MIR4659A, RBM28, OTULINL, PLEKHD1, CLP1, SGTA, MTURN, DOK3, PHACTR4, KANK1,
SCAF8, RALGPS2, COG3, RASA4CP, AKR7A2, GOLPH3, MPND, PRR15, SIAH2, MESTIT1, FBXW2, HOXA5, EIF1AX, CDRT15P3, IQUB, PRPF4, HOMER3, RP2, BTG4, PROSER1, HAS3, PGAP1, ERMAP, CLSPN, METTL22,
NXPH3, CCNT1, ACOT1, MIR3150A, CRADD, DNAJC14, MYRIP, NUDT6, CZIB, PHTF2, RPL39, PINX1, LOC100506844, ARL4D, FBXO46, CLCN2, PEAR1, KANK2, RAB4B-EGLN2, RAP2C, EIF4B, CHCHD7, FBXL19-AS1, RPN1, FZD4,
DNAJC2, RABGEF1, ABCA3, DLX4, OR2L13, CARMIL3, ACE, FAM76B, FGF2, MRM3, RABEPK, GOLGA7, EIF4H, CEMP1, SH2B2, MACROD2, GALNT13, DNAJB8-AS1, SAMTOR, KPNB1, DNAAF11, SGTB, CWC22, KRABD3, BBC3,
NIBAN3, PNPLA4, DGCR5, RALGDS, HSBP1L1, OLIG3, METRN, MIR371B, CACNG8, MED30, RAB11B, FLCN, COA8, PPM1D, FOXF1, PWP2, CHFR, ATP11AUN, HYOU1, CRY2, RPL24, HSPA12A, CBLN4, RANBP6, SFT2D2,
MAPDA, KHSRP, CAPN15, DUSP12, NMI, C16orf46, CERKL, B3GALNT1, CRY1, RPS6, ARHGAP42, DBNDD1, ZBED11, RETN, APOO, DCP1A, MMP17, CYB5B, EIF1AD, ABCF3, MYO5A, COA5, LOC100507462, DPRX, RBL1,
HDAC6, PLXNA3, PTPRK, POU3F3, PLSCR4, GNG7, RAD23A, ECI2, MDGA2, DDX49, MLXIPL, NAA80, ANKLE1, DTNA, PIM3, GTF2E1, BCL2L10, EZR, INTU, LHB, FAM86FP, FIS1, RING1, RABAC1, SEPTIN3,
CARNMT1, CMTM4, CNOT7, RBMX, FCSK, KIFC3, DGKD, MDK, CHSY3, CASTOR2, SAFB, PCCA, SDK1, OXNAD1, GPX7, ARCN1, AMHR2, RBM41, BCAR3, PIK3R5, C1orf115, CDC42EP1, LINC00051, PRPS2, RAB36,
ATP8B1, RLF, MECOM, SBK2, NOP9, MOSPD3, RASD2, PNPLA3, RPL4, JADE3, MIR3187, MMP28, PSMD9, EIF3I, CEP41, LOC728743, AURKA, KCNK6, PMS2P5, MIB2, DUSP5, HOXC11, MAST1, MIR182, MSRB3,
CDC6, CHCHD1, CPVL, DLX1, CCT5, NOL10, RCOR2, NMRAL1, EIF4G3, NUP160, BCL7B, FGF19, MIR4767, FBXO36, KCNV1, ACLY, COX6A1, RASGRP4, PTCHD4, FAM241B, FHOD3, CBX3P2, CACNG3, CCDC116, ACOT7,
RAB9A, ERC2, IPO9, CXXC4, MZT1, FTX, NUFIP2, ANAPC5, PAQR9, IKZF2, SF3B5, ANKRD42, GTSF1, PARP4, FANCL, LINC00092, HDDC2, RPSAP52, PSMC4, PHRF1, LOC642236, BRCA1, ENTPD3-AS1, PGCKA1, MTX1,
AK8, EP400, RNASE1, COA3, NRG2, POLR2A, DCBLD1, CCNJ, PFKL, FAS-AS1, DENR, IRAK2, DNAL4, CRABP1, PSMB1, RBAK-RBAKDN, SIRT7, RPS6KB2, IL13RA1, ANKIB1, LINC03033, MIR564, NPAS1, FOXO3, C5orf34,
PDE1C, COL26A1, LOC100128239, CDK7, CHD1L, CC2D2B, NOXA1, ISY1, GPR137C, GIGYF2, LHCGR, LGR6, CD46, FADS3, GDPD3, NKD2, NOB1, OSBPL10, ERCC8, CHRDL2, IL27, RWDD2B, KIF26A, GCM2, GTPBP2,
HSDL1, ADD2, EXOSC2, ALOX15, CENPS, ITSN1, CHAT, LYL1, EEF1DP3, CSGALNACT2, SERBP1, ICAM1, FOXI2, GLUD1, FTL, RIMKLB, PES1, H2BC7, PDCD7, NT5C3A, DHDDS, POGLUT1, CDK5R1, RNF39, PPL,
PLPPR2, SLC71A3P, FASTK, ESRRG, IRS1, RNF103, RNF139, HTR5A, ANXA9, P4HB, ANAPC10, NRG3, LRP1B, HNRNPA1, KLHL5, MIR132, LOC652276, SCD, FDXACB1, DENND2C, MPV17, DCAF16, KIF5C, OPHN1, C17orf100,
DLL4, DOK5, BRME1, GSTCD, CARMIL2, NACC1, DSTYK, PIEZO1, ADCY6, HTRA1, MIDEAS, AKIRIN2, DNAJC15, GGACT, CACNB4, CAPRIN1, ADGRB3, PTTG1, IFT52, CCDC102B, METAP2, CFL1P1, MFSD6L, RFX8, CPSF6,
IFI35, CKS2, C1orf198, PMS2P1, PGLS, NEURL2, MIR3687-1, PIEZO2, RYR1, LOC100507373, ROPN1L, FKRP, MYOD1, GPBP1, GPN3, SEMA3G, CDKN1C, ACTL8, PCDHAC2, RFFL, BNIP2, ABRACL, SEPTIN7P2, ARX, NOL9,
HSF5, SH3YL1, MIR1915HG, ARL6IP4, LRRN4, ORC3, FBN2, ROGDI, BASP1, AMN1, NFS1, KIRREL2, PRPSAP2, DGCR2, DHRS4L2, CCDC15, MIR9-2HG, AXDND1, MBOAT2, CADPS2, MIR935, EID2B, ONECUT2, ASIC1, AURKB,
GTF3C5, DNAJC22, KLLN, MAGEB2, INPP5F, PNPO, GPX3, RAD51AP1, SBK3, EIF3D, FOXRED2, POU3F4, PMS2P3, RPS26, LY6K, PSMD3, PLEKHA7, ADAT3, SEC11A, CDC25A, CWF19L1, MAST2, PRDX5, PBK, MYL6,
PIM1, RASA3, DHRS12, CIDEA, OGDH, HMGCS1, MSANTD1, LIMCH1, ATP6V0A2, MAP9, MIR200C, COMMD7, ETFRF1, PPM1E, GNAZ, MIR31HG, RAP1A, EIF2B2, KLHL15, CALCOCO2, RPPH1, SGCE, PRCC, PPIG, CSKMT,
COX14, ANKRD30BL, GDAP1, MAB21L2, HACL1, SCRN3, ADCY1, ARHGAP10, QDPR, FRMPD1, DNAJC25-GNG10, GPM6A, PRKCH, GNG12, LTN1, BACE2, CYP2D6, ABCF2, CYB5R5, DRC4, RICTOR, SH3RF1, ADRB1, MIR2861, HAGHL,
CEP57, RCOR1, IFI30, NPAS2, PDE4A, LAMC3, INTS6L, KREMEN1, PDCL3, SETMAR, ISL1, RNF10, PCDHGA5, SAR1B, POLD3, DUSP11, MEAF6, CRK, LOC400548, BTBD18, DDIT4L, INPP5E, ADGRD2, MRPL44, LOC100133315,
DLG5, ITGA11, P3H3, FZD7, AP3B1, DDA1, ACAA1, NTMT1, KCNJ3, NCKAP1L, FSIP1, SALL4, FBXL19, GRK2, MIR18B, MFAP1, CDS2, RBP7, HEATR6, AKR1A1, PHGDH, ITM2C, IDH1, NME6, MIR184,
MIR4683, ASTE1, CETN2, SETBP1, SH3TC2, CTSZ, CSF1R, MIS18BP1, CLHC1, MFN2, GPC1, PER3, CASKIN2, RFC3, CORO6, RPL13AP5, NIPSNAP3A, CACNA1B, AOC3, NOTCH1, RANBP1, GDAP2, ORMDL3, RFC4, MRPS26,
PHKB, DNAJC3, ACTN2, GRIN2D, ADGRB1, PIGT, LINC00426, CYB561D1, ECM1, PDCL, OXLD1, ADAP1, C5orf63, MYO9B, C1QTNF2, ADA, KIF17, HBP1, HEPN1, MTFR2, CDKN1B, SCAI, MIR484, KPNA4, DDAH2,
SELENOO, RMC1, MIR659, CTU1, CYP2E1, DDB2, CRYZL1, LRFN2, IQCN, PLPP2, EBLN1, SECISBP2, FDX2, KIAA1191, CDK17, EEF2K, CMYA5, IRF3, MICAL1, EEA1, ABCB6, BARX1, KLHL22, ILF2, SEH1L,
AP4E1, PRDM6, BRIX1, KDM4B, PHAX, BRF2, C2orf42, METTL25, RRP1B, VPS50, PLEKHM2, NLGN4Y, RXRA, LMAN2, CASD1, OTULIN, DAPK3, MORF4L2, RASSF3, PIGH, ORAI2, IBTK, PBDC1, MIR3191, SEPTIN2,
GALK1, GLI4, HSPA12B, BTN1A1, CDC45, EDRF1, QRFP, SAFB2, MAK, CPEB4, ACTR1A, ASNSD1, ACBD6, DPH5, MACROH2A2, SFSWAP, FBXL15, HAUS3, CCDC12, PFN1, EPB41L4A-AS1, EHD4, MNMIP1, CLMB, CLPTM1L,
ORMDL2, SHISA6, MRPL9, CFAP300, MANEA, MPI, LRRC40, CYP46A1, RCCD1, PTGDR, RIBC2, MIR1204, OPRD1, NKX1-2, NEDD4L, RPS20, LIG4, VMA22, MAST4, MYLK3, RFX2, PLEKHJ1, HES3, MSANTD2, DDX11L2,
NECAP2, CTXN1, NNT, NUDT2, EFNA3, MAP2, PSMD8, PRSS33, RPL32, MAP1LC3B, GAS5, CAPN7, AFAP1, BIRC8, PTPRCAP, ASCC1, NUDT8, CCNB2, EFHC2, MDH2, ITPR3, FXR2, RBMX2, FBXL6, NCCRP1,
INSIG2, RYK, DLG2, LAMC1, DUSP26, CATSPERG, P2RX5, LDHA, EBP, LAMB3, RPLP2, LOC286189, PGRMC1, CCND3, LARP1B, PKMYT1, SH3GLB1, PTPRH, ABHD14A, DTWD1, NVL, MT1G, ATP2B4, EXPH5, SCRT1,
SDHAF4, ITPK1, FASTKD3, ARAP3, CNKSR2, SEMA6B, EFNA5, ARK2N, VCF1, MRTFA, DISP1, RUFY2, FAM162A, PSMD2, ME3, LSM14B, GTF2H5, LYSMD4, TAFA4, RNMT, MRPL37, KMT2C, ASCC2, SELENON, RPP30,
KATNAL1, PTRHD1, DGKQ, ARSI, MAFK, HMX2, ATP1A1, PLEKHA3, POLB, C4orf33, PPP2R2D, ADAD2, FUT4, HBEGF, EDEM2, ID2, CCDC126, PCOLCE, SEPTIN6, FBF1, RHEB, MRPS7, FAM50A, LRFN4, CLPSL2,
OVOL2, IGBP1, MALAT1, GOLGA4, CSNK1A1P1, RNF11, BKGD, BRWD1, MDFI, CLTCL1, CAMK2D, MIR26B, PALM3, HAUS5, NEO1, RILPL1, CRIM1, MRPS23, RALGAPB, CDCA8, PPP1R27, GNAI3, EXOSC4, LDHAL6A, CREG2,
F2RL3, HDGF, HRC, KCNA3, NEAT1, SH3BGRL3, FAM114A1, POLR1G, EEF1E1, MTR, ADCY4, PSIP1, RTTN, NLRP10, BRMS1, LRRC41, SHTN1, GOLGA5, CHURC1-FNTB, PPT1, ABLIM3, ANKRD19P, DOC2A, PDZD7, HPCAL4,
ENHO, ALPL, C15orf40, CACFD1, RAB40B, CHD8, DNAJB12, LYAR, MOCS3, EHD3, OXSM, RPS6KL1, MRPS2, BTBD19, PIK3CD, HDLBP, FMNL1, ENO1-AS1, PLK2, HDAC9, SLC71A1, POLR1C, GTF2I, CYB561D2, PRSS36,
HNRNPU, H2BC5, CREBBP, SF3A1, HEY2, LOC154761, PREP, EIF3M, AARS1, ACCS, FAM13A, MIR1-1, OCRL, CCDC9B, PDGFRA, CACNA1C, PTPRF, HSP90B1, BSND, LRP1, DCC, DGCR6, EPHA10, GUCY1A2, GAGE7,
SH2B3, CCT6B, ATRN, DICER1, GET4, CTBS, COG4, FAM13C, PPIE, GHR, NDUFAB1, LINC00467, AGPAT4-IT1, BEAN1, PKD2, PELO, PPP2R5B, RAD1, MIR615, MATR3, CFAP410, PPP1R3D, MED1, FGFR2, KLHDC1,
ARVCF, POLR2F, LOC220729, NOM1, CWH43, DDX52, LACTB, FGF14-IT1, MYL6B, GRAMD1C, APEX2, GABPB1-IT1, OAZ3, BLOC1S6, OLIG2, RTEL1-TNFRSF6B, FEZ2, POP4, FREM3, CEP70, ANAPC4, LGALS3, NCAPH2, CHST13, CCPG1,
CALM2, GATM, LPAR3, LPXN, CRMP1, RAPGEF3, MIR3664, CD40, DNPH1, FSAF1, AGPAT5, REDIC1, SCAMP1, MAGI3, MARCHF11, GTF2IRD1, NEIL2, TERB2, FAM234B, CIMIP6, INTS1, GAA, NTN3, MRTFB, PPM1N,
DNAH3, ENGASE, PEA15, OLIG1, CCNI2, HOXB2, OXT, NRROS, DHX40, NKIRAS1, SACK1F, GPATCH8, LINC00612, HECTD4, NFKBIL1, CCN1, NABP2, NIM1K, APOC4-APOC2, RBKS, IL27RA, MIR648, KDF1, CCDC122, NPTN,
PMF1-BGLAP, LYSMD3, H1-5, MED31, CD274, GUSBP4, MAP7D1, IFT27, RPL23AP82, L2HGDH, GAPDHS, RFK, NPC1, ANKFY1, JUN, DNAAF1, AHDC1, OR52A1, PAK2, ATOX1, DNAAF2, GRAMD1A, LINC00240, ODR4, MIR106A,
PSMD10, RPL39L, EME1, PGPEP1, LSM3, KDELR1, EPS8L2, ALG5, PRSS27, ROR1, ACAD9, GOLT1B, C8orf44-SGK3, BTC, PPP1R2, HSD17B11, CA8, RARG, PHF7, RUSC2, RBM48, RPS21, IL12B, FIGNL1, RTRAF,
MLEC, CT45A1, AP2S1, SATB2, PCID2, GRHL2, PLXNA4, LOC100132891, MIR3913-1, MSH6, ARRDC4, RBFA, ADAMTSL5, ERBB3, LOC285074, CYP2J2, ING2, INKA2, IDUA, DEAF1, R3HCC1, RSPO4, RRP7A, CBLN1, ARPC2,
SAMD4A, SAP25, CTF1, MEGF9, CPSF2, DMRT3, NR5A1, S100Z, PARPBP, GATAD2B, PCGF5, MED6, FTH1, AVEN, CDC42SE2, ATP6V1G1, PHLDB1, CLEC14A, C2CD2, INSRR, PLPPR1, NR2C2, ARL6IP6, SCAND1, AHCYL1,
PRMT2, MRPL1, TAFA3, KLF5, CD300A, EIF2A, PHIP, SLC67A2, C14orf93, HSD17B12, RNF40, ARHGAP18, NIBAN1, MIR22, NT5DC1, SDF2L1, MAP3K1, IPMK, PHYKPL, PAK6-AS1, ADIRF, CKB, CAV2, CHRNG, HYAL3,
PPM1G, PCBD2, SEMA6D, GPC2, FN1, P2RX5-TAX1BP3, MIR3124, NALF2, AUH, GOT1, DGKK, TEPSIN, PKP4, GTF3C1, NHEJ1, MIR636, NR6A1, LOC100130417, BTN2A3P, CACYBP, MIR181C, DLG4, CHGA, ACACA, CANX,
COLGALT2, QKI, ACTR1B, BOK-AS1, FSCN2, ATXN7L3B, POLE2, EIF3L, FBXO3, EIF2AK4, COL23A1, PRRG4, HIVEP1, LOC100130451, ALPK3, ADRA2A, MMP11, COQ10B, ARL3, MIR2110, LYRM2, BCAT2, ATG7, FAM181B, NT5C3B,
DHFR, FAM171B, FOXP1, QPCT, MGRN1, PGRMC2, RB1CC1, LRP5, LOC151174, CSF2, HMG20A, MICALL1, PHLDA3, MXRA8, PGM2, LINC00482, FKTN, GRK4, IPO4, SHBG, APIP, SGK2, FAM20B, KLHL20, ADAMTS5,
DLL3, MGC12916, ESS2, DNAAF9, IMP3, CHST2, MRPS33, DUSP18, NDUFA2, ELOF1, LRRC27, MIR212, DYRK1A, SIRAL2, DDX51, CIC, EIF4E2, NSUN4, COQ10A, NPTX2, FOXB2, WASHC2C, FAM9B, PKDCC, PPIL6,
PRXL2A, IGF1R, CASS4, RSPH6A, CAMKV, POC5, SEMA7A, CATSPERD, MASTL, PSG6, DDRGK1, TRAPPC14, COG6, EDARADD, AK2, CRELD2, LRRC74A, CASP9, LOC100131564, ABO, KLHL17, ANLN, NUMA1, MED18, HTR1B,
PPP1CA, GORASP1, ARHGDIB, SENP5, B3GNT3, RPS17, FDX1, SEC24B-AS1, COL4A1, MYRF, KCNK3, KIF20B, GMPR2, ASS1, PLA2G12B, LIPG, RAB5B, HOXA11-AS, MAP3K21, MOGAT3, DUS2, FLJ13224, ADK, DORIP1, MATCAP2,
CELSR2, CPT1C, ALG6, IL10RB, LSM4, NAA50, MIR718, GPX1, MESD, HECA, SGO2, SHISA9, PLEKHA8, POU4F2, FAF2, ACP1, TIMCC, PIGC, RALBP1, RASGRP1, MIR138-1, ARL13B, CEP72, PPP2R5D, C2CD4A,
KCND2, NARF, GAMT, NMNAT2, CHPF2, OCIAD2, GATD3, ERBIN, LENG9, FRMD3, CCN3, CYSTM1, PNPLA5, ISG20, LOC100289511, ATP6V1C1, KRT19, TRIR, MIR4469, RTL10, RPL36, RASAL1, SETD2, MGC45800, RTCB,
GSN, HDAC3, MESP2, AANAT, NCAPG2, MTHFSD, MRGPRG, RIPK4, ADGRE2, CABIN1, FIZ1, DNAJC30, NFAT5, RBM33, PNMA5, ALDH3A2, GOSR1, IER5, GPRC5A, ARL10, DAW1, PDK1, CHTF8, DCAF12L1, PIN1P1,
NLN, MAGED1, GNG11, SEPTIN5, C20orf96, PRPF39, H2AC20, MIR330, ANKH, LINC02872, ATOH1, NDE1, KCNK15, EDC3, MCF2L2, DEUP1, ALOXE3, AGBL2, CYP26B1, TMEM250, CDH1, CTNS, AP2A2, GPS2, CENPM,
FHIP2A, PIDD1, MAP3K7, MIR9-3, ERMP1, GLCE, ACAD11, CDNF, OXSR1, NOP53, COG7, IGF2R, ANKS1B, MFNG, HNRNPL, INGX, HSBP1, DHX9, TMEM273, RBM38, RRAGC, MTRES1, TRMO, DMAC2, RSBN1L,
CLASRP, ASPHD1, ANKRD27, PPM1M, GLOD4, PTPRG, BID, EDF1, PRXL2B, ACOT4, GLG1, RHEBL1, RAB28, RTN4, CLK1, RBPJ, MAGEF1, CDC37L1, NKRF, HS2ST1, DCAF8, BCOR, CUL9, MRI1, CRYAA,
CD247, CA7, ITPR2, C1QL3, LYPD5, H2AC1, CARS2, ING1, OGFOD3, SLC33A2, PYGO1, RFESD, CCR4, C22orf23, LYPD6B, RLN1, ANKRD13C, GOLM1, POLR2H, NFKB2, NFX1, IL18BP, MAPRE1, MAP3K6, BIK,
AMACR, MYH14, C11ORF48, DOLPP1, HBZ, SERHL, CDK8, QTMAN, CFAP221, HDAC7, CYB561, GEMIN4, RMND5A, EHD1, EXOC4, NKX2-2, GTF3C3, HAUS1, LOC100132215, RTN1, ORC6, AHNAK2, PURA, ATP5PO, LOC646626,
GPC6, IFT81, FAM91A1, LRP12, ARF5, MESP1, POMT2, MIIP, EXTL3, MGAT5B, SKIL, PTHLH, DCHS2, RGL2, CHAC2, HR, NOL4L, PRELID2, IMPACT, SDHD, PMAIP1, RBM25, NIFK, PEX3, CITED1,
MGC2889, ACTN3, H4C8, RAB24, FNIP2, ACAA2, ITPRIPL2, COX19, COX18, KPTN, B3GNT4, LOC389033, FOXA2, MTG2, MRPL42, NUFIP1, PCGF3, SCAMP4, NUPR1, IL34, FLNA, IL6ST, PAX6, MIR4521, SEMA5A,
NLRP4, MRPS15, ARHGEF17, FAM216A, RCHY1, E2F2, SFMBT1, ARIH2, COL4A6, SHQ1, EXO5, GFRA3, MUC12, MIR133A2, ADRA2B, ARIH1, TAFA2, MED22, ILRUN, GNAS-AS1, ALDH3A1, CTSH, IRF2BPL, MIR632, RBBP5,
GATAD2A, GATA3, SAE1, CGB1, NOS3, BIN1, RPRML, RAB11FIP4, PTK2B, EVC, FAM3C, KHDC1L, AIDA, C1orf216, CHD1, LOC283332, DRD2, CRIP3, AGPAT3, MRPL20, PYDC1, NAE1, PCED1B, WDR97, PACRGL,
NCOA3, PKIB, PRCP, COQ8B, CLN8, SIRT3, CLVS1, KLRG2, ADAR, MBTPS2, RRP9, RAD21L1, PRKAR1A, ARHGEF3, CNNM1, OSR1, MN1, MAGEH1, BAZ1B, CCDC97, DPF2, BAGE3, CDCA2, AP4M1, CILP,
INSR, RABL2B, COL20A1, HADHB, RGS10, EPN2, NMB, RIC3, RAD54L, NUP153, PHLDA2, PNO1, JRKL, KCNQ5, BMP3, SEC61B, LOC440028, SHB, CMAS, POPDC1-AS1, MIR191, MSH4, CYFIP1, SCARNA16, GPR26,
PPCS, NDRG3, AGBL4, CAMLG, SNORC, HIRA, ARHGAP6, GTPBP8, DARS2, H1-4, CRTC1, B4GALT1, ERICH1, PRKCZ, S1PR5, ATAD5, MRPS27, IRAG1-AS1, PAH, EGFR, ASF1B, PDCD6, LOC339874, GSX2, QNG1,
NCKAP5L, DCPS, KLF9, OR13J1, FLI1, HEBP1, ECHDC2, CIDEB, RBM12, LRWD1, PLCE1, SIK2, PCDHAC1, H4C12, CSTB, MYCBP, OGA, RIT1, ICE1, DDX28, APPL1, HNRNPA1P10, INIP, FOXH1, PHYHIPL,
MEGF8, CEP152, HAUS4, DUSP7, PRDM10-DT, FXN, OGG1, PDS5B, PPAN, KLK8, COX5A, ICE2, PCSK2, MGMT, CUTA, IMPA2, CDC40, RELT, ACP5, ARMC5, SELENOV, NDUFA6, QARS, FBXL18, LOC644554,
RFC2, EIF3F, BAHD1, CTNNB1, CDC42BPA, CD59, NUDC, PTPN22, PHF6, MIPOL1, DHODH, CASZ1, RPL22L1, NPRL3, FSCN1, CTCFL, C16orf86, GRSF1, DMC1, DHDH, GNL3L, ARGLU1, DLK1, PARD3B, TIMM29,
ADPRH, LYRM1, GCH1, DRC1, CSTPP1, CPED1, CEP126, CHORDC1, DHX58, BRPF3, ETV3, COL22A1, MYCBPAP, BAG5, HRK, GADD45B, PRSS50, FNBP1, BPNT2, MUL1, IFTAP, ALAS1, LOXL2, HPS3, DIDO1,
ATP5MC1, NAA11, RALGPS1, SECISBP2L, FAM32A, DNASE2, GSTO2, SETX, MIR554, NEK9, KLHL30, GATA2, CEL, GLCCI1, CNTROB, PTCD1, SGF29, B4GALT4, DNAJC19, ARPC1B, HAPLN1, FAM151B, PEX7, MYO15B, OSBPL11,
IFT122, EYA2, CBFA2T3, MS4A13, PIP5K1A, ECSIT, CSF1, OTX2, CHGB, MTFR1, MIR4453HG, CFAP144, CDCA4, PPRC1, PEX1, LRRC75A, PRKCB, GREM1, DDX47, CACNA1G, AHI1, FLJ36777, CWC15, GCKR, NKX3-1,
LINC01547, DENND1A, KAT5, GNG4, RGMB, C12orf57, CHAC1, DEMA1, GFM1, ISCA2, LAPTM5, CDC42EP2, NPDC1, NXPH4, PMPCA, LOC374443, GDF6, PAPSS2, C1QL1, LRRC4, NDUFS5, NDUFB6, IMMP2L, KBTBD13, DBNL,
PLEKHA5, LOC654342, GDNF, BRD1, CCDC184, MSC, AK5, CHST7, ATG10, GATC, DOCK1, S100A13, EIF2AK2, DNAAF4-CCPG1, MIR4690, NADK, CEP85, GCAT, DMXL1, DEGS1, MIS18A, NDUFA8, IARS1, MYBPHL, RAET1K,
DENND10P1, NBPF15, CHMP2A, CCZ1, PKIA, CAMKK2, ADPGK, H2AX, NPR3, PLAAT1, CLPTM1, HMOX2, E2F6, OR1A1, NDFIP1, NOMO1, PDZK1IP1, GPC4, COX16, KIF14, LHX1, CIB1, GEMIN8, RPGR, PTF1A,
GNPDA2, ARMCX5, FBXL3, NUP85, FAU, C1RL-AS1, ABTB3, HAND2-AS1, RUNX1, EPHA8, BIRC5, MIR3189, LCORL, HBQ1, IFNAR2, SGIP1, RTN4IP1, BAIAP3, LETM1, RANBP17, ANXA4, LHX9, CCDC191, MTRF1L, ATP1A1-AS1,
FBXL20, S1PR3, EPB41L4B, ANTXR1, H1-2, PARP14, C6orf52, CR1, NR0B1, IL17D, RUVBL1, MAP4, DSE, SIK3, KCNE3, JKAMP, RAB30, AVPR1A, LOC441204, ATG4C, CAMKK1, RFXANK, IFI6, GGA3, RUBCNL,
PANX1, NADSYN1, ALDOA, CYP20A1, PLEKHG4, SEC63, CLNS1A, HSPB6, PRDM8, OSBP, OPA3, ATXN2, LOC100129361, SIPA1L3, NPW, AMPD2, CTBP1-DT, PTDSS1, FAM138E, HEXB, PDF, MLLT11, LOC100506990, GMDS, IGF2BP2,
CXCL3, NXPH2, RCN1, NAP1L1, SBK1, CDK3, PPM1B, FGFR1, EMILIN2, GPR150, MIR3936HG, PSMD11, PPP1R7, CD33, MMP21, MIR18A, IQGAP3, RMP64, MNT, FPGT-TNNI3K, FHIP1A, MOB3A, CALCOCO1, PGK1, FAHD2A,
SERP1, COMMD8, PIGS, ATP13A2, IGFBP7, NKAIN4, APEX1, ESYT3, LOC643542, FAM89A, CEP170B, NCBP1, MALSU1, LAMB2, AGO2, LINC00200, PTMA, LOC100129027, LOC730101, KLHL10, CFTR, ATP6V0B, DDX50, KCNH1, FSD1,
RAD51AP2, CHRNB2, AQP10, CCDC40, HMGA1, HCN3, HPDL, KLHDC7A, IVNS1ABP, ORC1, HTRA3, METTL15, BORCS6, HSPA13, CTDSPL, ECHS1, LEPROTL1, LIN7C, DUS1L, IRF2, HDIP1, NUP37, POFUT3, PRRG2, LOC146513,
CEACAM8, AMIGO2, MIR4470, CALY, PCTP, M6PR, MTO1, MCOLN2, SAC3D1, PJA1, MC1R, HPF1, DLX6, LY86, MRPL2, MMD, GRTP1, SEMA3E, HOMER1, EIF4A1, FAM215A, CCDC39, PGAP3, DDX42, CENPF,
CACNA1S, BMAL1, FANCF, NUDT9, DDX60L, DEXI, LOC100130987, MEN1, ADNP2, DNER, COX4I1, SFRP5, MYO6, NFKBIB, FAM117A, CTIF, ACSL6, FOXP4, ADPRM, PSTPIP2, HSPA4L, GCLC, MSL1, INAVA, NR2F1,
KMT2E, CROT, OTUD3, ARPIN-AP3S2, HJURP, PTGFR, GRID1, DMAP1, KATNB1, MRPL16, DOCK11, P2RX1, FLYWCH2, HOOK3, PROSER2, LMBR1L, CPSF1, INPP5K, LOC284080, MAFG-AS1, PDLIM3, PIP4K2C, DPP9, DYNC1H1, DRAM2,
KCTD16, CDAN1, LRRC24, SARNP, CCDC169, MINPP1, PGAM5, ADGRG2, PSMA4, PGBD4, PACRG, H2BC15, DCAF11, SELENOF, MCTP1, PDZRN3, CD300LB, MSH3, PLEKHB2, CHRNA5, LRRC37BP1, ATXN8OS, POU3F1, MRAS, H2BC1,
MAP2K5, MED12, NEUROD2, ARFGEF1, LUZP1, PCBD1, PFKFB1, P4HA3, MAP3K5, ATP5PF, NAT16, KCNK12, CSNK1E, PAOX, LOC646999, CEP295, CADM4, CAMK4, ASB18, CWC27, LOC100130691, SKAP2, CTH, NAT10, FKBP1B,
DEDD2, RPS19BP1, ATP2A3, ATP6V1A, CAD, PCNX4, ENTPD2, SCAMP5, LTBR, NRARP, FBH1, MOV10, CSTF1, ENAH, LAMP3, ITGA3, C16orf95, LOC728739, NR2C1, EXOSC6, RRAD, FAM24B-CUZD1, HAUS6, RSL24D1, CFAP90,
PWP1, RPS8, PKNOX2, TOP6BL, FUS, SHMT2, C19orf47, ARID1A, PLAAT5, COPS7B, LCP1, MIR3689C, H4C1, NINJ1, RNASEH1, ALOX5, LOC100129931, APMAP, REEP5, PADI2, EVPL, AKAP11, FAM53C, KCNK5, CDCP1,
SEPTIN11, HCN2, IFT57, DGKH, POLE3, GIPR, CST3, REEP6, RPS13, CINP, DESI2, NUDT18, MAFF, TNFRSF10A-DT, CDH23, PARP1, KLHL12, POLK, C1RL, KDM4C, KBTBD11, NCS1, APH1A, MAN2C1, BICRA,
MAPKAP1, HOXC13, DTNB, SLC60A2, GPHRB, PTGDS, MINK1, PRDX2, SETD4, JADE2, M1AP, ITFG2, MIR3960, MRPS35, KLHL11, PLEKHG6, GNA11, GUCY1B1, CD160, PTPN21, NME9, CELF1, CCDC112, CSTF3, FAM163A,
LOC100272217, MIR4449, ECE1, HADH, KLF13, MGAT2, KIF2C, DNAJB1, ELOVL4, GUK1, ANKRD54, KIF13B, CFD, IMMP1L, AGO4, HSCB, NOSIP, KASH5, DTX3L, HNF1A, IFITM1, PANK3, HPCA, BSG, C19orf53,
RAD9A, GPR135, QTRT2, LRRFIP2, RTL6, COL6A2, FTO, ATRX, GALNT6, PIH1D2, EDEM1, OSBPL1A, KIF13A, DVL2, ACOX3, MIR3134, GDF15, AP2M1, KLHL36, ABCD1, NXT2, ANKRD13B, MYH16, C18orf32, C9orf50,
PCDH8, HDHD2, PTBP2, ANTKMT, AHNAK, RAD18, ARL16, DPYSL3, PACSIN1, GFM2, LRRC42, CLCN5, ANGPTL2, CUL1, SDHB, ARV1, EOGT, RNF115, PITHD1, MR1, PRNP, RCAN1, IRS2, CD302, EIF1B,
MLST8, COL5A1, INTS11, CDKN2AIP, ORAI1, MRPL46, GGA1, FRMD4B, LEMD3, POLG2, RRP15, ETNK1, DIP2B, IL4, HDDC3, CIAO3, CYTOR, SH2D3A, MYEF2, ADAM1A, MIEF2, ETFDH, MGST3, ELOVL7, BCKDK,
CYTH1, GFRA1, DHX36, CRTAC1, RAB38, MIR3655, PMS2, CAHM, CFAP61, CHIC1, RHCG, CGNL1, LOC646762, MATN4, MARK2, ACOX1, MIR4466, NRSN1, PPP1R12B, NPR1, RAD51B, GIPC3, P3H1, SENP3, DNAJC27-AS1,
PHF23, FBXO22, COPS9, HSPA4, C22orf15, MRPL11, DYNC1LI1, C17orf58, RBAK, SACK1G, CHMP3, RBSN, CARD9, CCDC186, SVBP, DPPA3, NPHP4, MITF, SAMD5, MTCH2, AHCYL2, EFR3A, ARHGEF2, ADRB3, FAM86C1P,
ACBD7, FICD, EFHD2, FBXO27, FOXRED1, DPY19L3, DDX3X, BRAP, DCAF5, CSRP2, HMMR, ANKRD18A, DPY19L2P3, ERGIC3, PLOD3, PPP2R2C, MATN2, POLQ, ABCC10, NDUFB7, PSMA3-AS1, PFDN4, DLG1, CPD, PLCG1,
ACTR3, IL40, SH3PXD2B, EML5, H2AJ, NDUFS3, MCM10, MAP3K14, LTF, PAPSS1, PLA2G4A, LASP1, BTAF1, IL17RB, DNAJC27, CSNK1A1L, RNFT2, LYST, NAPB, HTR1A, CMSS1, IKZF5, C5orf58, NIPBL, MYH7,
ABCD4, ANKRD13A, CPEB3, CFAP36, RABEP1, NME3, NQO1, KCNK17, NAA40, CCNL1, LPAR4

Link: http://www.ncbi.nlm.nih.gov/gene/1876
